Perrault syndrome
Saccharomyces cerevisiae S288C, Alliance of Genome Resources disease annotations

A syndrome that is characterized by sensorineural hearing loss and ovarian failure.

Identifier: DOID:0050857
Parent terms: is a autosomal recessive disease; is a gonadal dysgenesis; is a syndrome; is a Deafness
Child terms with annotated genes: Perrault syndrome 7 (1); Perrault syndrome 2 (1)
Evidence codes: IEA electronic annotation; ISS sequence or structural similarity

Associated genes (3):
- FOX2 (bifunctional hydroxyacyl-CoA dehydrogenase/enoyl-CoA hydratase FOX2): implicated via orthology, IEA based on HSD17B4 (Hsa)
- HTS1 (histidine--tRNA ligase): implicated via orthology, IEA based on hars-1 (Cel)
- NAM2 (leucine--tRNA ligase NAM2): implicated, ISS based on LARS2 (Hsa) PMID:23541342 | implicated via orthology, IEA based on LARS2 (Hsa), lars-2 (Cel)

Further genes annotated to more specific terms (1):
RSM23
